Organism: Aspergillus nidulans FGSC A4
Source: Gene Ontology annotations
Aspect: biological process
Evidence codes: IEA electronic annotation

Genes annotated directly (2):
- alpA (protein alpA): involved in, IEA
- klpA: involved in, IEA

GO term: meiotic centromere clustering
The process by which centromeres/kinetochores attach to and migrate along microtubules to become localized to clusters at the spindle pole body during a meiotic prometaphase I.
Identifier: GO:1990571
Synonyms: centromere clustering during meiosis; homologous chromosome movement towards spindle pole in meiosis I prometaphase
Parent terms: is a meiotic chromosome movement towards spindle pole; is a chromosome organization involved in meiotic cell cycle; is a centromere clustering
